CDK12 human kinase ARCHS4 coexpression
Homo sapiens, Enrichr library ARCHS4 Kinases Coexp

Set type: genes whose expression correlates most with the named gene across public RNA-seq samples
Resource: http://amp.pharm.mssm.edu/archs4

Genes (299):
ACACA, ACIN1, ADAR, AFF1, AGO2, AHCTF1, AMBRA1, AMER1, ANAPC1, ANKHD1-EIF4EBP3, ANKRD11, ANKRD17, ANKRD52, ANP32A, ARFGEF2, ARID1A, ASH1L, ASXL1, ASXL2, ATP11B, ATXN1L, ATXN2L, ATXN7, BAZ1A, BAZ1B,
BAZ2A, BCOR, BIRC6, BLTP2, BRD1, BRD2, CAD, CANX, CDC25A, CDK13, CHAF1A, CHD2, CHD4, CHD8, CHERP, CLUH, CNOT1, CNOT11, CNOT3, CPSF7, CREBBP, DAZAP1, DDX11, DDX17, DDX21,
DDX42, DHX37, DHX38, DHX9, DIAPH1, DIDO1, DLST, DYRK1A, EEF2, EIF3A, EIF3B, EIF4G1, ELK4, EP300, EP400, ESPL1, ESYT2, ETF1, FAM120A, FOXK2, FUS, GATAD2A, GBF1, GCN1, GSPT1,
GTF3C1, GTF3C4, HASPIN, HCFC1, HDGF, HEATR1, HECTD1, HECTD4, HELZ, HERC2, HIRA, HIVEP1, HNRNPA3, HNRNPAB, HNRNPL, HNRNPU, HNRNPUL1, HTT, HUWE1, HYOU1, ICE1, IGF2R, ILF3, INCENP, INO80,
IPO7, IPO8, IQGAP1, ITPR3, KAT6A, KDM1B, KDM2A, KDM3B, KDM5C, KHNYN, KHSRP, KIFC1, KLHL15, KMT2B, KMT2C, KMT2D, KPNB1, LARP1, LIMD1, LMNB1, LMNB2, LRBA, MACF1, MAML1, MCM3AP,
MDC1, MED1, MED12, MED13, MED13L, MKI67, MLEC, MTA2, MTOR, MYBBP1A, MYO19, NCAPD2, NCAPD3, NCOA6, NFAT5, NOP14, NOP9, NPLOC4, NR2C2, NSD1, NSD2, NSUN2, NUFIP2, NUMA1, NUP153,
NUP188, NUP205, NUP210, NUP214, OGT, OTUD4, PABPC1, PATL1, PAXIP1, PCF11, PCNX3, PDCD11, PDS5A, PHF12, PHF3, PHF8, PIKFYVE, PIP5K1A, PLAGL2, POLE, POLR1A, POLR2A, POM121, POM121C, PPFIA1,
PPP6R1, PPRC1, PRKDC, PRMT2IP, PROSER1, PRPF8, PRR12, PRR14L, PRRC2A, PRRC2B, PRRC2C, PSME4, PTBP1, QSOX2, RAD23B, RAI1, RALGAPB, RANBP2, RBM12, RBM15, RBM33, RCC1, RCC2, RCOR1, REXO1,
RFWD3, RNF169, RP11-438J1.1, RP11-601H16.1, RPTOR, RRBP1, RREB1, RRP1B, SCAF4, SCAF8, SEC16A, SERBP1, SETD1A, SETD1B, SETD5, SF1, SF3A1, SF3B2, SF3B3, SFPQ, SFSWAP, SIN3A, SIPA1L3, SLC7A1, SMARCC1,
SMC1A, SMCR8, SMG1, SMG7, SMPD4, SND1, SNRNP200, SON, SP1, SPEN, SPINDOC, SRRM2, SRRT, SRSF1, SSRP1, STK35, STRN, SUPT6H, SUZ12, SYMPK, TACC3, TAF15, TAF4, TAOK1, TASOR2,
TCF20, TCOF1, TENT4A, TET3, TFDP1, TICRR, TPR, TRA2B, TRAPPC10, TRIM28, TRIP12, TRRAP, TTLL4, U2AF2, UBAP2L, UBE3C, UBP1, UBR4, UBR5, UBTF, UGGT1, UHMK1, UPF1, URB1, URB2,
USP24, USP34, USP36, USP6NL, USP7, UTRN, VPS13D, WASH5P, WDR26, WNK1, XPO5, YBX1, YLPM1, ZFP91, ZKSCAN8, ZNF142, ZNF217, ZNF318, ZNF592, ZNF598, ZNF609, ZNF646, ZNF777, ZZEF1
